Gene list: AMISULPRIDE
Species: Homo sapiens
Database: Harmonizome dataset DGIdb Drug Targets 2026
Link: https://dgidb.org/results?searchType=drug&searchTerms=AMISULPRIDE
Set type: drug
Association: protein-drug associations by data aggregation and curation
Measurement: association by data aggregation

Genes (26):
- ANKS1B (ankyrin repeat and sterile alpha motif domain containing 1B)
- SH2B1 (SH2B adaptor protein 1)
- RABEP1 (rabaptin, RAB GTPase binding effector protein 1)
- SNAP25 (synaptosome associated protein 25)
- MC4R (melanocortin 4 receptor)
- HTR3D (5-hydroxytryptamine receptor 3D)
- HTR3E (5-hydroxytryptamine receptor 3E)
- HTR3C (5-hydroxytryptamine receptor 3C)
- HTR3B (5-hydroxytryptamine receptor 3B)
- HTR5A (5-hydroxytryptamine receptor 5A)
- DRD3 (dopamine receptor D3)
- DRD2 (dopamine receptor D2)
- HTR1F (5-hydroxytryptamine receptor 1F)
- HTR3A (5-hydroxytryptamine receptor 3A)
- HTR1E (5-hydroxytryptamine receptor 1E)
- HTR1A (5-hydroxytryptamine receptor 1A)
- HTR4 (5-hydroxytryptamine receptor 4)
- HTR6 (5-hydroxytryptamine receptor 6)
- HTR7 (5-hydroxytryptamine receptor 7)
- HTR1D (5-hydroxytryptamine receptor 1D)
- ABCB1 (ATP binding cassette subfamily B member 1)
- HTR1B (5-hydroxytryptamine receptor 1B)
- HTR2B (5-hydroxytryptamine receptor 2B)
- HTR2C (5-hydroxytryptamine receptor 2C)
- HTR2A (5-hydroxytryptamine receptor 2A)
- CYP2D6 (cytochrome P450 family 2 subfamily D member 6 (gene/pseudogene))
